Organism: Rattus norvegicus
Source: Alliance of Genome Resources disease annotations
Evidence codes: IEA electronic annotation; IEP expression pattern

Associated genes (11):
- Bambi (BMP and activin membrane-bound inhibitor): marker via orthology, IEA based on BAMBI (Hsa)
- Ccl11 (C-C motif chemokine ligand 11): marker, IEP PMID:10861753
- Cxcl1 (C-X-C motif chemokine ligand 1): marker, IEP PMID:21254154
- Cxcl6 (C-X-C motif chemokine ligand 6): marker, IEP PMID:21254154
- Cyp19a1 (cytochrome P450, family 19, subfamily a, polypeptide 1): implicated via orthology, IEA based on CYP19A1 (Hsa)
- Dnmt3a (DNA methyltransferase 3 alpha): marker, IEP PMID:20056826
- Dnmt3b (DNA methyltransferase 3 beta): marker, IEP PMID:20056826
- Il10 (interleukin 10): marker, IEP PMID:19213347
- Nqo1 (NAD(P)H quinone dehydrogenase 1): marker, IEP PMID:28844677
- Ptgs2 (prostaglandin-endoperoxide synthase 2): marker, IEP PMID:18554636
- Smad4 (SMAD family member 4): marker, IEP PMID:20608350

Disease: prostatitis
Infiltration of inflammatory cells into the parenchyma of PROSTATE. The subtypes are classified by their varied laboratory analysis, clinical presentation and response to treatment.
Identifier: DOID:14654
Synonyms: acute bacterial prostatitis; Asymptomatic Inflammatory Prostatitis; Chronic Bacterial Prostatitis; chronic prostatitis with chronic pelvic pain syndrome
Parent terms: is a prostate disease
